poly(A) binding
Rattus norvegicus, Gene Ontology annotations

Binding to a sequence of adenylyl residues in an RNA molecule, such as the poly(A) tail, a sequence of adenylyl residues at the 3' end of eukaryotic mRNA.

Identifier: GO:0008143
Synonyms: poly(A) binding, within an RNA molecule; poly(rA) binding; poly-A binding; polyadenylate binding
Parent terms: is a poly-purine tract binding
Aspect: molecular function
Evidence codes: IBA biological aspect of ancestor; IEA electronic annotation; ISO sequence orthology; ISS sequence or structural similarity

Genes annotated directly (8):
- Ddx1 (DEAD-box helicase 1): enables, ISS; IEA; ISO
- Eif4a3 (eukaryotic translation initiation factor 4A3): enables, IEA; ISO
- Elavl4 (ELAV like RNA binding protein 4): enables, ISS; ISO
- Khdrbs1 (KH RNA binding domain containing, signal transduction associated 1): enables, IBA; IEA; ISO
- Khdrbs2 (KH RNA binding domain containing, signal transduction associated 2): enables, IBA; IEA; ISO
- Pabpc1 (poly(A) binding protein, cytoplasmic 1): enables, ISS; IBA; ISO
- Rbms3 (RNA binding motif, single stranded interacting protein 3): enables, IBA; IEA; ISO
- Zc3h14 (zinc finger CCCH type containing 14): enables, IEA; ISS; IBA; ISO

Genes annotated directly: enables, IBA (7):
Pabpc1l2a, Pabpc1l2b, Pabpc2, Pabpc5, Pabpn1, Rbms1, Rbms2

Genes annotated directly: enables, IBA; ISO (4):
Pabpc1l Pabpc4 Pabpc6 Pabpn1l

Genes annotated directly: enables, ISO (7):
Ddx3x Fmr1 Hnrnpdl Hnrnpu Larp4 Ppie Syncrip
